Organism: Homo sapiens
Source: miEAA, miRPathDB GO Cellular component mature

microRNAs (6):
hsa-miR-214-3p, hsa-miR-487b-3p, hsa-miR-574-5p, hsa-miR-6825-5p, hsa-miR-6867-5p, hsa-miR-7110-3p

microRNA set: postsynaptic membrane
